Organism: Caenorhabditis elegans
Source: TFLink, small- and large-scale evidence

Targets (879):
fust-1, fau-1, perm-3, drr-2, eat-16, eif-3.B, mans-3, epg-8, spat-2, npp-18, sulp-1, met-1, larp-1, wee-1.3, ech-5, his-3, dao-5, nurf-1, manf-1, dhhc-4, hcp-6, egg-5, pas-4, lin-9, his-1,
daf-1, cct-1, hid-1, mcm-7, nrde-2, abcf-2, ify-1, gmps-1, ostf-4, atx-2, tmem-107, smu-2, ceh-38, ska-3, set-21, rps-20, lst-6, rps-24, ajm-1, zfp-1, elb-1, let-630, pcn-1, atp-2, jtr-1,
ncs-2, lgg-2, atp-5, mdt-26, osgl-1, snr-3, sftb-1, pqn-41, pbrm-1, chk-1, epn-1, usp-39, edc-4, mig-38, tag-322, bir-2, ndk-1, clic-1, spn-4, ile-2, imb-1, lntl-1, bcat-1, zfp-3, pcf-11,
unc-80, cnk-1, dnc-1, epg-6, rsa-2, egl-30, let-858, timm-23, nipi-3, clpp-1, cept-2, nspc-17, snr-6, rab-14, uri-1, rbd-1, unc-108, top-2, sym-4, cdk-5, hlh-30, hlh-11, dbt-1, mcm-10, ima-2,
act-3, mtcu-2, rde-8, hpr-9, vha-12, clh-5, cee-1, nrde-4, fipr-17, hpr-17, tos-1, spas-1, pqn-87, attf-3, ttll-4, ppm-2, ceclc-5, hxk-2, nduf-2.2, bli-6, dnj-19, cdc-6, sws-1, hgap-2, aps-1,
rpl-11.2, rpl-38, acs-19, rbg-3, rpn-9, sec-61.G, szy-20, lpd-9, ppk-1, rbg-1, agt-2, dna-2, glb-32, pinn-1, rpl-37A, coel-1, drap-1, tbcd-1, glit-1, rnf-1, rsp-3, cpn-3, sqd-1, npr-23, ubc-6,
cmk-1, dnj-9, vha-9, dli-1, rab-11.1, mtm-3, bath-42, mec-14, rpl-29, spat-3, smc-3, lin-54, tag-124, vps-51, rpn-2, ldp-1, attf-2, fbxb-58, cap-2, gfm-1, coa-3, mec-3, srr-10, simr-1, hmgs-1,
gcy-33, set-16, atp-1, lido-7, num-1, figl-1, ubq-2, hsp-6, kbp-4, dnj-11, dpy-23, gmn-1, vha-1, let-70, eef-1A.1, npp-14, exos-9, gob-1, rpb-3, gakh-1, taf-4, czw-1, rps-15, vhp-1, calm-1,
his-4, cul-4, rpl-12, ppk-3, nhl-2, pph-4.1, reps-1, cyn-10, hut-1, mask-1, rpt-2, rict-1, unc-59, wapl-1, dnsn-1, rbm-39, rps-19, lig-4, ubr-4, ced-9, rsr-1, vha-13, akt-2, hyls-1, rsp-2,
mbk-1, exoc-7, slc-36.4, col-2, nhr-3, frg-1, mnk-1, ran-5, tres-1, sec-15, smo-1, daf-4, rps-12, cyc-2.1, ptrn-1, icd-2, ndc-80, mrps-17, hpo-29, fbxl-1, rpt-6, sec-3, lst-5, fbxa-90, zipt-9,
trap-2, eas-1, ric-3, fan-1, camt-1, ssb-1, tag-65, rps-23, cfim-1, nos-3, alg-5, pfd-6, prp-8, pde-6, fbxb-85, jmjd-4, ifet-1, hsp-16.41, nola-3, rpl-24, dnj-13, kars-1, mdt-8, enpl-1, misc-1,
icd-1, ipla-6, ftt-2, mrg-1, cct-6, sdha-1, haf-3, csb-1, tag-280, rps-29, mex-1, nol-10, dnj-14, mec-6, dcn-1, tba-2, taf-11.3, rpl-23A.2, pash-1, rpl-35, alh-9, Y74C10AM.1, copb-2, hsp-110, ash-2,
cav-2, ucr-2.2, par-2, slc-30A9, eif-3.C, cccp-1, mys-1, his-2, SRP54, hif-1, mppb-1, rpl-39, rgef-1, nhr-1, lmp-1, uggt-1, mrck-1, lgg-1, glb-18, rab-3, sti-1, kin-29, mai-2, rps-28, mrpl-40,
rpl-9, snx-13, aha-1, abtm-1, mog-3, unc-40, unc-36, gfi-3, tufm-2, tmbi-4, rnp-2, nkb-3, nsf-1, nuo-2, ric-4, mafr-1, unc-16, sec-12, snf-6, rpl-21, ndx-6, ast-1, col-71, hsp-1, spcs-2,
chmp-7, srpa-68, rga-8, tasp-1, aps-3, micu-1, erh-1, ceh-39, spd-5, sqv-3, vps-39, ntl-2.1, ippk-1, cpsf-1, nmad-1, mekk-3, pfd-5, his-48, pde-12, col-72, rpl-14, pbs-7, pak-2, uba-2, nasp-2,
smgl-2, spr-1, cav-1, spr-2, rpl-22, nol-58, rsf-1, gtsf-1, pri-2, sar-1, aco-2, kle-2, hat-1, unc-85, ins-39, phm-2, lin-23, sbt-1, mdt-1.2, vig-1, tag-281, wip-1, rsp-6, phb-2, eel-1,
emb-1, thoc-7, cox-5A, cls-2, rpl-37.2, mpz-5, asg-2, rpb-7, tbck-1, wve-1, rpl-3, ttc-7, fbxa-152, apb-1, cJTB-like, cyn-1, rps-15A, mec-10, ruvb-2, set-26, mff-2, mlk-1, rpl-18A, rfc-4, eif-3.I,
eif-2Bbeta, rps-3, ced-5, adm-4, vps-60, glr-6, sup-35, sip-1, imb-3, vps-45, aka-1, spe-39, nhr-64, asb-2, rps-3A, arx-7, rcor-1, nhl-3, pdi-3, lpd-2, mcm-4, pro-1, sop-2, ccar-1, srh-16,
pcrg-1, unc-76, eef-2, gcn-1, nol-56, rsl-24D1, rab-7, rbf-1, klp-18, imb-2, sly-1, cct-8, cyb-1, epc-1, crt-1, hpo-9, lin-53, tag-340, ubc-7, ddx-15, aip-1, sas-5, hex-3, ufd-3, mdt-19,
tftc-1, snr-4, lron-10, otub-2, suco-1, snrp-40.1, slrp-1, ekl-1, daf-19, mes-2, nhr-47, enu-3.1, cyn-3, ccz-1, snr-2, rgs-1, npp-8, mrps-16, gly-9, sas-4, asd-1, ints-5, hach-1, npp-12, dpm-3,
dnj-28, glo-4, sucl-1, swsn-3, exos-4.1, hrpa-1, lit-1, hsp-3, pcaf-1, dot-1.1, lin-7, rme-4, kel-3, cox-10, thoc-5, set-2, atad-3, mek-5, unc-69, ekl-6, rpl-18, daf-3, cox-14, mics-1, rpl-7A,
idhg-1, mig-5, btb-14, chd-7, clu-1, patr-1, eor-2, mdt-18, cpt-2, sec-24.1, dad-1, gly-5, chaf-2, nduf-6, plp-2, cogc-3, nhr-142, rbm-3.2, din-1, rpn-3, lem-4, mif-4, ddp-1, puf-9, snt-2,
mrpl-15, act-1, ctf-4, prpf-4, rps-21, sco-1, par-5, ani-1, rpb-11, bath-36, rps-26, phip-1, act-2, atg-18, ogt-1, rps-10, cdc-73, cdc-48.1, col-8, pabp-2, pqn-59, cox-4, orc-5, his-24, vps-32.1,
dagl-2, tin-9.2, ears-2, tub-2, mog-4, rpl-31, hsp-16.2, ubxn-2, fubl-2, cox-6B, cpz-1, spds-1, mrt-2, metl-1, sym-3, timm-17B.1, tomm-20, klp-11, ant-1.1, rpl-41.2, efl-1, nuo-1, swp-1, ags-3, cids-2,
acs-4, lsm-7, lin-10, htz-1, daf-16, vps-25, supr-1, rpl-7, nmat-2, prp-19, unc-115, tin-9.1, cpf-2, hsp-90, snr-1, wwp-1, cyc-1, eif-2Bdelta, eef-1G, ubc-12, rpl-5, rpl-23, wrb-1, arv-1, smr-1,
ruvb-1, tofu-1, plrg-1, rde-4, eat-6, seip-1, mev-1, acin-1, ztf-7, hxk-3, mrpl-28, nhr-48, cogc-4, kcnl-2, clec-104, atp-3, immt-1, mdf-1, isy-1, mcrs-1, sre-23, mlcd-1, pfd-3, lin-35, rpl-36,
acy-1, ufd-2, rpl-28, tre-1, mrpl-45, piit-1, rae-1, dlc-1, pghm-1, cul-3, mif-3, mob-3, hda-6, rbm-7, clsp-1, ppm-1.G, eif-3.E, rpl-35A, ddx-17, rps-11, rsp-1, mec-7, fkb-6, hrpr-1, sms-2,
rab-18, jkk-1, swsn-6, pfd-4, akap-1, rpn-11, gmeb-1, sta-1, rom-4, syx-5, smg-8, npp-3, ints-4, epg-7, larp-5, pbs-1, rpl-15, rfp-1, spc-1, hmg-6, his-72, nars-1, nhr-255, fipp-1, smc-5,
cox-5B, evl-14, wdr-46, mrps-35, unc-50, pdi-6, acl-1, cyn-7, csn-1, cec-5, npp-7, cogc-2, gpap-1, pafo-1, vha-8, wrm-1, fbxa-222, cyn-4, ints-1, mrpl-55, eef-1B.1, set-4, gsa-1, rpl-6, cest-5.1,
snap-1, smu-1, ska-1, rpn-5, dld-1, ucr-1, rpl-17, cup-14, scc-1, ric-19, lin-36, klc-1, hil-7, polh-1, twf-2, rnf-121, rfl-1, zwl-1, lem-2, hpo-18, npp-6, rps-4, pqn-70, ppgn-1, teg-1,
hst-2, cnb-1, akap-17A, athp-1, rpl-4, cab-1, mtm-5, mdt-22, tbc-14, lin-40, praf-3, ego-2, ift-43, cebp-2, malt-1, vpr-1, sld-2, zip-4, lin-28, sec-61.B, unc-37, col-38, hsr-9, vps-4, myrf-1,
cel-1, tent-5, knl-3, grk-1, rpsa-1, mrpl-12, kat-1, dnc-3, cct-7, spe-48, lpd-7, atf-6, bag-1, rsp-5, imp-2, nep-26, unc-32, mrpl-49, let-607, txdc-9, nuaf-1, arf-6, cku-80, trm-2A, mrps-28,
taf-5, ift-81, urm-1, sop-3, hst-6, bmy-1, brc-1, ucr-2.1, fbxb-88, algn-14, rde-2, npp-16, maa-1, phf-14, nap-1, pola-1, nra-2, mib-1, ppm-1.A, scc-2, rab-5, copz-1, rps-14, ubql-1, rheb-1,
cla-1, scpl-3, pab-2, iff-2, arp-11, aakg-5, myrf-2, slc-25A42, lin-46, ech-2, mrps-7, ekl-4, pig-1, romo-1, rbr-2, dus-2, ahsa-1, hrpu-2, lin-13, serp-1.1, cdk-7, bra-1, hrpf-2, rbm-3.1, pdhk-2,
ubc-3, mdf-2, rund-1, farl-11, cbp-1, spk-1, lmtr-3, hrpk-1, jnk-1, ntl-11, rbc-2, lin-5, cdk-9, algn-5, syf-2, vps-37, rbm-25, cebp-1, mdh-2, exos-2, rpl-36A, hrpu-1, cgh-1, adr-1, dlk-1,
sel-10, trap-3, sri-5, hsp-60

Transcription factor: unc-86 (Transcription factor unc-86)
